Renal RCC 786-O BTO:0003781 P001903
Homo sapiens, Enrichr library ProteomicsDB 2020

Set type: proteins with high abundance in a cell line or tissue by mass spectrometry
Resource: https://www.proteomicsdb.org/

Genes (380):
FH, SIL1, DYNC1LI2, SHCBP1, VPS13D, SEPTIN11, MSH5, NAE1, SLC52A2, GOLM1, NT5DC2, COL6A3, RGL2, LYST, CBFA2T2, XRCC6, PLXNA2, SNTB2, SRP72, PRKAR2A, SNX4, SEPTIN7, MMP14, ATP6AP1, TMEM214,
LAMC1, ANXA6, POLD2, RAVER1, NUCB2, CSTF3, TMEM245, TARS1, CPSF7, SNX14, TUBA4A, AK4, TMX3, CCT2, KARS1, IMPDH1, LMAN1, CPNE2, RABL3, LATS1, SLC25A13, HSPA9, FBXL18, TTC21B, FYCO1,
ROR1, DLD, ICAM1, CANX, TBC1D23, TMPO, SPTLC1, EPS8L2, NAMPT, LAP3, ATXN10, CTPS1, P3H1, CCDC47, TRERF1, CTNNA1, PSMC2, TNRC18, HSPA8, TGM2, P3H2, CCT8, CPD, ERO1A, ANLN,
KTN1, CCT6A, SEPTIN8, SREBF2, TUBA1C, REST, PMPCA, CORO1C, ALG8, CD2AP, RUVBL2, TRAP1, SEMA4B, CAPN1, LSG1, MTIF2, PDIA4, IGF2R, B4GALT5, CNDP2, FSCN1, KRT79, SEC23A, FKBP4, SIK2,
ITGB1, ALDH18A1, SPTBN1, SACK1D, TPCN1, KPNA6, ACSL3, COLGALT1, LETM1, C5orf22, AFG3L2, RANGAP1, DPYSL3, OXCT1, CDC20, KIF4A, PSMC1, P4HB, ITGB8, TUBB2A, ADSL, DEPDC7, ADPGK, UBA2, ELOVL1,
ACO2, PGD, FERMT2, MCM7, GDI2, PLOD1, MINPP1, PKM, MSN, ATL3, FLNB, KPNB1, PPIC, TUBB6, BSG, ZNF462, TPBG, COL4A2, B4GALT1, CALD1, SLC2A1, SAMM50, PRKCSH, EXT2, POLI,
IMPDH2, SGPL1, ZDHHC17, FAAP100, HNRNPH1, PLOD3, RDX, KPNA2, TOR1AIP1, ALDH1B1, UMPS, HSPD1, SCARB2, SF3A3, ZBTB2, FLNA, SHQ1, PUS7, CD44, TTC31, SERBP1, FBXO11, BARD1, TYSND1, ECE1,
ZFHX3, CALR, NDUFS1, KRT2, LSS, CLPTM1, POP1, STARD13, CASZ1, UGT1A6, USP40, MANSC1, HSD17B4, MPP1, ATG7, FUBP1, GXYLT1, C9orf40, RAD23B, CPSF3, GSS, NPC1L1, EIF4G1, EZR, USP14,
NHLRC2, EIF5, HADHA, GFM1, PALLD, TPR, CDH2, MGAT1, FKBP14, KRT10, PLOD2, FAF2, AHDC1, KCTD14, EPC1, CPNE3, HSPA12A, CCT4, ITGAV, ACSL4, ITGA3, FCER1G, CDH13, GTF2IRD1, BASP1,
PDIA3, RUVBL1, NCLN, RMDN3, TUBB4B, TXLNA, SEPTIN9, SCFD1, STEAP3, RBBP4, SRP68, YEATS2, SLC3A2, MYH9, CAP1, DDX1, EHHADH, TBX3, ANKMY2, NOMO1, SLC16A3, PPP3CA, PHF21A, TTN, HNRNPK,
TRIM16, TNFAIP2, RARS1, ARHGAP1, MICAL2, NONO, SEPTIN10, NRP1, KIFBP, NXN, AHNAK, U2AF2, SENP6, ANXA11, PVR, SUPT6H, CSPP1, NAP1L1, SIRPA, PHF12, CADM1, BROX, LPCAT1, EIF4B, CHMP6,
CROCC, KDM6A, HADHB, TUBB, P4HA2, ZYX, SLC4A2, EEF1G, CTNNAL1, GLS, PRKCA, ATP12A, TRIM4, UGT8, TBC1D8B, PMPCB, FKBP10, TGFBI, ARHGAP39, NCEH1, XRCC5, EHD1, ATP5F1A, GMPS, KRT1,
SCRIB, NRP2, ETF1, TTC12, HSPB1, DDX3X, CASP8, EHBP1, DDX49, FRMD8, TFRC, ABCF2, KHDRBS1, FLNC, PCLO, TUBB3, NDC80, PRKDC, KHSRP, PNPT1, LARP6, COL7A1, TBL1XR1, EPN1, GLUD1,
TTC13, SNX9, ATP5F1B, NPC1, NDEL1, SPDL1, NUCB1, SLC25A24, HSPA13, ARHGEF17, MBOAT7, LAMB1, DDX17, TMTC3, RB1CC1, PTBP1, DCBLD2, SETD1B, TNRC6C, DYNC2H1, CAPN2, LMTK2, RNH1, EVI5, TGFB2,
NCDN, MOXD1, G3BP1, RHOT1, TUBB8, PHLDB1, TTF2, BCOR, PTPRG, AXL, TXNDC5, RHOT2, NAP1L4, ZPR1, ADAT1, CMTM6, HSP90AB1, CUL7, POR, NF2, WNK2, RAP2C, CTNNB1, DARS1, PDLIM7,
LPCAT2, TOMM70, MPDU1, SHMT2, AAAS
